# hypoxanthine phosphoribosyltransferase activity

Organism: Gallus gallus
Source: Gene Ontology annotations
Aspect: molecular function
Evidence codes: IBA biological aspect of ancestor; IDA direct assay; IEA electronic annotation; ISS sequence or structural similarity; TAS traceable author statement

Catalysis of the reaction: IMP + diphosphate = hypoxanthine + 5-phospho-alpha-D-ribose 1-diphosphate.

Genes annotated directly (3):
- PRTFDC1 (phosphoribosyl transferase domain containing 1): enables, IEA
- LOC769866 (hypoxanthine-guanine phosphoribosyltransferase-like): enables, IEA; IBA
- HPRT1 (hypoxanthine phosphoribosyltransferase 1): enables, IDA PMID:3996588; TAS PMID:3996588; IEA; ISS

Identifier: GO:0004422
Parent terms: is a purine phosphoribosyltransferase activity
